4-hydroxy-3-methylbut-2-en-1-yl diphosphate synthase activity (ferredoxin)
Escherichia coli K-12, Gene Ontology annotations

Catalysis of the reaction: (E)-4-hydroxy-3-methylbut-2-en-1-yl diphosphate + H2O + 2 oxidized ferredoxin = 2-C-methyl-D-erythritol 2,4-cyclodiphosphate + 2 reduced ferredoxin.

Identifier: GO:0046429
Synonyms: (E)-4-hydroxy-3-methylbut-2-en-1-yl-diphosphate:oxidized ferredoxin oxidoreductase activity
Parent terms: is a oxidoreductase activity, acting on CH or CH2 groups, with an iron-sulfur protein as acceptor
Aspect: molecular function
Evidence codes: IBA biological aspect of ancestor; IDA direct assay; IEA electronic annotation

Genes annotated directly (1):
- ispG ((E)-4-hydroxy-3-methylbut-2-enyl-diphosphate synthase (flavodoxin)): enables, IDA PMID:16268586; IEA; IBA
